microRNA set: FCN2
Species: Homo sapiens
Database: miEAA, miRTarBase mature

microRNAs (8):
hsa-miR-26b-5p, hsa-miR-502-3p, hsa-miR-501-3p, hsa-miR-8064, hsa-miR-5589-3p, hsa-miR-3665, hsa-miR-8485, hsa-miR-764
